Transcription factor: TRAFD1 (TRAF-type zinc finger domain containing 1)
Species: Homo sapiens
Database: ChEA3 tissue library, breast
Content: genes co-expressed with the factor in samples of this tissue

Co-expressed genes (300):
BCAS3, SMARCD2, ATP9A, CERS2, TBK1, DAZAP2, APPBP2, DHX40, TRIQK, TRIM37, PRKAR1A, KRT18, SPTSSB, NRCAM, KLHL12, NCOA3, PSMD6, USP32, PPM1D, HEATR6, HNRNPH2, PLEKHF2, LRRC37A16P, TLK2, RPS6KB1,
FTSJ3, ADAMTS19, DYNLL2, DDX23, MREG, IST1, ZBTB26, CACNG4, ZNF572, ATXN7L3B, FBP1, SMG8, NRBP1, ISOC1, ADRA2C, TSPYL1, HENMT1, NMD3, UBFD1, CPNE3, CDYL2, SLC35A1, DSCAM, INTS2, NELFCD,
ZNF75D, EPB41L5, SKIC8, AP1M2, TBX2, GRB2, HIPK1, KRT8, ZNF217, SULF2, TOP2B, ATMIN, EIF4B, SYTL2, B3GALNT1, SLC9A2, WWOX, MED13, RNF139, KDM5B, CDH1, RRM2B, DCPH1, TDRKH, PRMT6,
TAF7, AP1G1, LXN, AAGAB, PRPF6, GTF2IP4, ZNF410, SPOPL, APH1A, GPD1L, KHNYN, SMIM14, ANXA9, CLTC, UPK2, CSDE1, CCDC47, GNA13, MSX2, SUPT4H1, OSR2, FAM120AOS, ATP6V1G1, SYTL5, RFX5,
ABAT, HMGN1, LSM14B, CEP15, DDX42, TSTD2, GID8, MBTPS1, ZNF12, ZSCAN32, UGDH, RTF2, PPP1R15B, H3-3B, NECAB1, NBN, NRAS, BCAS2, RABGAP1, TP53INP1, DPP3, ZMYND11, ZBTB6, FLVCR2, WWP1,
DCAF7, RARG, MKS1, SLC44A1, SEPHS2, EPHA7, VTI1B, GSKIP, OSGIN2, PIAS3, GFRA1, RP3-382I10.7, ASB7, TUBD1, EEF1A2, SNX4, RAB15, ARFGAP2, FAM199X, MB21D2, RNF114, GLE1, PSME1, XPC, DENND2D,
RP11-248C1.3, SACK1B, CCDC117, PRELID3B, SETD3, CCDC170, TBC1D30, UBE4A, PSMD4, TMEM150C, FOXA1, CDC50B, PPM1H, ARMCX6, CAND1, STXBP3, ZDHHC20, TMEM64, MYO5C, RRN3, VAPB, PPP1R3D, GCA, CHD6, RBM4,
PSMC5, LRRC1, SLC38A1, KANSL2, PPM1A, RALB, GRHL2, VSIG10, DOLPP1, THOC7, ISY1-RAB43, CREBZF, GMPR2, ZFP1, LPCAT1, H4C15, ZNF512B, SIKE1, ARPP19, RMDN1, RMND1, MTMR4, CMTR2, ZNF687, PCDHA11,
RXRA, USP10, HSDL1, RNF34, CHURC1, ZNF174, DPM1, DCTN5, CYB561, COIL, TASP1, SLC25A24, SUDS3, CXXC5, STAT1, ZNF664, H2BC21, GPHRB, SURF1, ZNF627, KDM4A, NRIP1, SETDB1, MYL12B, AP4E1,
IGSF3, MCRS1, CYB561D1, ADAT1, SPPL2A, C3orf38, LMBR1, CHMP1A, GLCCI1, HARS2, AC240274.1, VIPAS39, SEMA3C, PPP6R3, SCYL2, GAPVD1, SLC66A3, EAF1, RBAK, DIDO1, KLHL36, GTF3C1, RPL30, ZNRF1, BRIP1,
ZNF140, STX16-NPEPL1, OTUD6B, ATP6V1A, NHLRC1, VPS45, ARMCX3, CGN, DRAM1, ZMYM2, GOSR2, ALDH5A1, ESRP2, MIER3, HAUS4, EEIG2, FUT9, GABARAPL2, SHROOM2, STK26, CNNM4, ZBTB1, PCDHAC2, LYSMD3, KBTBD4,
PFDN4, TRAPPC6A, PCDHA7, SYT10, AZIN1, SLC7A2, TRAPPC10, CNOT11, ZSWIM5, DCP2, ADGRG6, ZNF287, HECTD1, GNA14, GYG1, ARHGAP12, DDB2, ZFAND6, PI4KB, MAZ, ZBTB33, CTCF, STX6, INTS14, CGGBP1
